# PRP4

Organism: Homo sapiens
Source: Harmonizome dataset Kinase Library Serine Threonine Kinome Atlas
Set type: kinase
Association: substrate-kinase associations from high-thorughput phosphoproteomics data
Measurement: protein phosphorylation by PSPA

pre-mRNA processing factor 4B. Pre-mRNA splicing occurs in two sequential transesterification steps, and the protein encoded by this gene is thought to be involved in pre-mRNA splicing and in signal transduction. This protein belongs to a kinase family that includes serine/arginine-rich protein-specific kinases and cyclin-dependent kinases (CDKs). This protein is regarded as a CDK-like kinase (Clk) with homology to mitogen-activated protein kinases (MAPKs). [provided by RefSeq, Jul 2008] (NCBI Entrez Gene Database, 8899)

Genes (100):
- NELFA (negative elongation factor complex member A)
- TOMM70 (translocase of outer mitochondrial membrane 70)
- SNTB1 (syntrophin beta 1)
- KMT2B (lysine methyltransferase 2B)
- CLPTM1 (CLPTM1 regulator of GABA type A receptor forward trafficking)
- FASTKD4 (FASTK mitochondrial RNA regulator 4)
- DMAP1 (DNA methyltransferase 1 associated protein 1)
- TNK2 (tyrosine kinase non receptor 2)
- RPTOR (regulatory associated protein of MTOR complex 1)
- PKP2 (plakophilin 2)
- MYRF (myelin regulatory factor)
- SENP5 (SUMO specific peptidase 5)
- PER1 (period circadian regulator 1)
- CIC (capicua transcriptional repressor)
- TCF3 (transcription factor 3)
- AXIN1 (axin 1)
- BLOC1S5 (biogenesis of lysosomal organelles complex 1 subunit 5)
- PRDM2 (PR/SET domain 2)
- MTCL1 (microtubule crosslinking factor 1)
- TMC8 (transmembrane channel like 8)
- CAMSAP3 (calmodulin regulated spectrin associated protein family member 3)
- CDK13 (cyclin dependent kinase 13)
- SPEN (spen family transcriptional repressor)
- APOBR (apolipoprotein B receptor)
- INPPL1 (inositol polyphosphate phosphatase like 1)
- USP24 (ubiquitin specific peptidase 24)
- LZTS3 (leucine zipper tumor suppressor family member 3)
- ZNF687 (zinc finger protein 687)
- STRN4 (striatin 4)
- NOB1 (NIN1 (RPN12) binding protein 1 homolog)
- NOSTRIN (nitric oxide synthase trafficking)
- TBC1D30 (TBC1 domain family member 30)
- SF3B1 (splicing factor 3b subunit 1)
- SEMA4C (semaphorin 4C)
- PHF12 (PHD finger protein 12)
- SND1 (staphylococcal nuclease and tudor domain containing 1)
- RUNX2 (RUNX family transcription factor 2)
- NAA30 (N-alpha-acetyltransferase 30, NatC catalytic subunit)
- ZNF777 (zinc finger protein 777)
- ARHGEF1 (Rho guanine nucleotide exchange factor 1)
- ARHGEF40 (Rho guanine nucleotide exchange factor 40)
- SLC2A4RG (SLC2A4 regulator)
- SRSF1 (serine and arginine rich splicing factor 1)
- ATG2A (autophagy related 2A)
- MED13L (mediator complex subunit 13L)
- SNRPA (small nuclear ribonucleoprotein polypeptide A)
- INO80B (INO80 complex subunit B)
- FARP2 (FERM, ARH/RhoGEF and pleckstrin domain protein 2)
- BRSK1 (BR serine/threonine kinase 1)
- NFIC (nuclear factor I C)
- PCNT (pericentrin)
- PDZRN3 (PDZ domain containing ring finger 3)
- CLSPN (claspin)
- AUP1 (AUP1 lipid droplet regulating VLDL assembly factor)
- LIMCH1 (LIM and calponin homology domains 1)
- DRD4 (dopamine receptor D4)
- SNX30 (sorting nexin family member 30)
- KLRG2 (killer cell lectin like receptor G2)
- TBC1D10B (TBC1 domain family member 10B)
- TP53BP1 (tumor protein p53 binding protein 1)
- ULK1 (unc-51 like autophagy activating kinase 1)
- PHLPP1 (PH domain and leucine rich repeat protein phosphatase 1)
- ANKRD54 (ankyrin repeat domain 54)
- NCKAP5L (NCK associated protein 5 like)
- PPP1R13L (protein phosphatase 1 regulatory subunit 13 like)
- GAS2L1 (growth arrest specific 2 like 1)
- CDC42EP1 (CDC42 effector protein 1)
- BCL9 (BCL9 transcription coactivator)
- SLC35F6 (solute carrier family 35 member F6)
- MYO19 (myosin XIX)
- ANAPC1 (anaphase promoting complex subunit 1)
- ZFHX3 (zinc finger homeobox 3)
- ERF (ETS2 repressor factor)
- SUPT5H (SPT5 homolog, DSIF elongation factor subunit)
- HDAC5 (histone deacetylase 5)
- SRCAP (Snf2 related CREBBP activator protein)
- PRPF6 (pre-mRNA processing factor 6)
- KANK2 (KN motif and ankyrin repeat domains 2)
- FAM53B (family with sequence similarity 53 member B)
- PIK3C2A (phosphatidylinositol-4-phosphate 3-kinase catalytic subunit type 2 alpha)
- NOS3 (nitric oxide synthase 3)
- ITPKB (inositol-trisphosphate 3-kinase B)
- BCAS3 (BCAS3 microtubule associated cell migration factor)
- FES (FES proto-oncogene, tyrosine kinase)
- TSC1 (TSC complex subunit 1)
- IL32 (interleukin 32)
- SCLY (selenocysteine lyase)
- ESAM (endothelial cell adhesion molecule)
- LMNB2 (lamin B2)
- MAP3K11 (mitogen-activated protein kinase kinase kinase 11)
- AHDC1 (AT-hook DNA binding motif containing 1)
- FAM8A1 (family with sequence similarity 8 member A1)
- ZC3H13 (zinc finger CCCH-type containing 13)
- SHOX2 (SHOX homeobox 2)
- NSUN5 (NOP2/Sun RNA methyltransferase 5)
- SRRM2 (serine/arginine repetitive matrix 2)
- RPA2 (replication protein A2)
- DUSP28 (dual specificity phosphatase 28)
- CCDC9 (coiled-coil domain containing 9)
- CALD1 (caldesmon 1)
